Phenotype: absent dentate gyrus
Species: Mus musculus
Database: Mouse Genome Informatics, Mammalian Phenotype annotations of single-gene genotypes
Description: lack of the section of the hippocampus normally situated above the gyrus hippocampi and composed of three layers, the molecular, granular, and polymorphic layers
Identifier: MP:0000814
Synonyms: absence of dentate gyrus
Parent terms: is a abnormal dentate gyrus morphology

Genes whose perturbation gives this phenotype (5):
- Dmrta2 (doublesex and mab-3 related transcription factor like family A2): Dmrta2<tm1Ejbd>/Dmrta2<tm1Ejbd> PMID:22923088
- Emx2 (empty spiracles homeobox 2): Emx2<tm1Sia>/Emx2<tm1Sia> PMID:20667915; Emx2<tm1Pgr>/Emx2<tm1Pgr> PMID:9012509
- Lef1 (lymphoid enhancer binding factor 1): Lef1<tm2Rug>/Lef1<tm2Rug> PMID:10631168; Lef1<tm1Rug>/Lef1<tm1Rug> PMID:10631168
- Lhx5 (LIM homeobox protein 5): Lhx5<tm1Lmgd>/Lhx5<tm1Lmgd> PMID:10325223
- Nfib (nuclear factor I/B): Nfib<tm1Rmg>/Nfib<tm1Rmg> PMID:15632069
